Gene list: Vibrio vulnificus infection
Species: Homo sapiens
Database: Enrichr library Rare Diseases AutoRIF ARCHS4 Predictions
Set type: genes associated with a disease
Resource: https://amp.pharm.mssm.edu/geneshot/

Genes (200):
ACOD1, ACP5, ACSL1, ADA2, ADGRE2, ADORA2A, ADPRH, AMPD3, AOAH, AQP9, ARHGAP31, BCL2A1, BCL3, C1QA, C1QC, C3AR1, C5AR1, CAPG, CASP5, CCL3, CCL3L3, CCR1, CCR5, CCRL2, CD14,
CD163, CD274, CD4, CD40, CD68, CD83, CD86, CEBPB, CH507-9B2.1, CLCF1, CMPK2, COXFA4L3, CREG1, CSF1R, CTSA, CTSB, CTSS, CTSZ, CXCL16, CXCL3, CXCL8, DHX58, DRAM1, DUSP5, EHD1,
ELF4, ELL, EMILIN2, FCER1G, FCGRT, FFAR3, FLVCR2, FOLR2, FTH1, FTL, GADD45B, GBP1, GBP2, GM2A, GPR132, GPR84, GRAMD1A, GRN, HCK, HELZ2, ICAM1, IER3, IFI30, IFI35, IFIH1,
IFIT3, IFNGR2, IL10, IL10RA, IL15RA, IL1B, IL1RN, IL27, IL6, IRAK2, IRF5, IRF7, ISG20, ITGAX, KMO, LACTB, LAMP1, LAP3, LAPTM5, LCP2, LGALS9, LGMN, LILRA6, LILRB1, LILRB2,
LILRB3, LILRB4, LILRB5, LITAF, LY96, LYN, MAN2B1, MAP2K3, MAP3K8, MAPKAPK2, METRNL, MGAT1, MMP19, MMP9, MOB3C, MSC, MX2, MYO9B, NCF2, NEURL3, NFKB1, NFKB2, NFKBIE, NINJ1, NIPAL4,
NOD2, NPC2, NPL, OASL, OGFR, OSCAR, PARP12, PFKFB3, PIK3AP1, PIK3R5, PILRA, PIM3, PLAUR, PLEK, PLEKHO1, PLEKHO2, PML, PPP1R18, PRKCD, PSAP, PSTPIP2, PTGS2, PTPN1, RAB7B, RELB,
RHOG, RIPK1, RNF19B, S100A11, SAMSN1, SBNO2, SERPINB2, SERPINB8, SIGLEC1, SIGLEC9, SIRPA, SLAMF1, SLAMF7, SLC15A3, SLC2A6, SLC43A2, SOCS1, SOCS3, SOD2, SPHK1, SPSB1, SQOR, SRC, STAB1, STX11,
TAP1, TBXAS1, THEMIS2, TICAM1, TLR2, TLR8, TMBIM1, TNF, TNFAIP2, TNFAIP8, TNFRSF1B, TNFSF9, TNIP1, TNIP3, TOM1, TRAF1, TRIM25, TRIP10, TYMP, TYROBP, UNC93B1, VASP, VSIG4, ZC3H12A, ZNFX1
